GO term: lumenal side of Golgi membrane
Species: Mus musculus
Database: Gene Ontology annotations
Description: The leaflet of the Golgi membrane that faces the lumen, including any protein embedded in, attached to, or peripherally associated with it.
Identifier: GO:0098547
Parent terms: is a lumenal side of membrane; part of Golgi membrane
Aspect: cellular component
Evidence codes: ISO sequence orthology

Genes annotated directly (1):
- Nucb1 (nucleobindin 1): located in, ISO
